positive regulation of metanephric mesenchymal cell migration by platelet-derived growth factor receptor-beta signaling pathway
Gallus gallus, Gene Ontology annotations

Any process that increases the frequency, rate or extent of metanephric mesenchymal cell migration resulting from the platelet-derived growth factor receptor-beta signaling pathway.

Identifier: GO:0035793
Synonyms: positive regulation of metanephric mesenchymal cell migration by betaPDGF receptor signaling pathway; positive regulation of metanephric mesenchymal cell migration by PDGF receptor-beta signaling pathway; positive regulation of metanephric mesenchymal cell migration by PDGFR-beta signaling pathway; positive regulation of metanephric mesenchymal cell migration by platelet-derived growth factor receptor-beta signalling pathway
Parent terms: is a regulation of metanephric mesenchymal cell migration by platelet-derived growth factor receptor-beta signaling pathway; is a positive regulation of metanephric mesenchymal cell migration
Aspect: biological process
Evidence codes: IEA electronic annotation

Genes annotated directly (1):
- PDGFRB (platelet derived growth factor receptor beta): involved in, IEA
